Set: PMC9528698-NIHMS1835045-supplement-Supp Table 20 3.Xlsx-Control TTN-Gene TTN
Species: Homo sapiens
Database: Enrichr library Rummagene kinases
Study: PMC9528698
Set type: gene sets mined from supplementary tables of open-access papers
Resource: https://rummagene.com/

Genes (1203):
A4GALT, AAGAB, ABCF1, ABCF3, ABT1, ACADVL, ACE2, ACKR3, ACP2, ACSBG2, ACTB, ACTG1, ACTN1, ACVRL1, ADA, ADAM22, ADAMTS17, ADAMTS19, ADAMTS4, ADAMTSL2, ADARB1, ADCY5, ADGRE2, ADGRE5, ADH1A,
ADH1B, ADH1C, ADM, ADRM1, AGBL1, AGBL5, AGPAT2, AIFM2, AKR1B1, AKR1C1, AKR1C2, AKR1C3, AKR1C4, ALG3, ALKBH2, AMPD2, ANAPC13, ANGPTL1, ANGPTL2, ANKRD33B, ANKRD55, AP1S1, AP2S1, APLNR, APOD,
APOE, APOL1, APOL2, APOL3, APOL4, APOL6, APOO, APRT, AQP7, AQP7B, AQP7P3, ARAF, ARF4, ARF5, ARFIP2, ARG2, ARHGAP29, ARHGDIA, ARHGEF3, ARID3A, ARL16, ARL4D, ARPC1B, ARPC5, ARPC5L,
ARSB, ASB6, ASIC2, ASS1, ATF4, ATP1A2, ATP1B3, ATP2C2, ATP5F1D, ATP5F1E, ATP5F1EP2, ATP5MC1, ATP5ME, ATP5MG, ATP5MGL, ATP5MK, ATP6AP2, ATP6V0D1, ATP6V1F, ATP6V1G1, ATXN7L3, AUP1, AURKAIP1, B2M, B4GALT3,
BAHCC1, BAMBI, BANK1, BAX, BBLN, BCAR3, BCL3, BGN, BHLHE40, BICDL1, BIN1, BIN3, BLVRB, BMPER, BMX, BOLA3, BPGM, BRIX1, BRK1, BRMS1, BSG, BTF3, BTG1, BZW1, BZW2,
C1GALT1, C1R, C1S, C3, C7, CACNB1, CACNB2, CALHM2, CALU, CAMK2G, CARD19, CARHSP1, CATSPERB, CAVIN1, CAVIN3, CBFA2T3, CBX6, CCBE1, CCDC107, CCDC178, CCDC85B, CCL11, CCL13, CCL2, CCL8,
CCN1, CCT5, CD151, CD248, CD2BP2, CD38, CD63, CDC37, CDC42EP1, CDC42EP2, CDC42EP4, CDH18, CDH23, CDK18, CDK2, CDKN3, CDO1, CDON, CDSN, CEACAM19, CEBPB, CEBPD, CENPX, CERS2, CERS3,
CFAP97, CFD, CFL1, CHCHD5, CHL1, CHMP2A, CHPF2, CHRD, CHRDL2, CHRM2, CHST11, CHSY1, CILP, CKAP4, CLEC12A, CLIC1, CLNK, CLP1, CLPP, CLTB, CNP, CNTN3, CNTN5, COA3, COASY,
COCH, COL6A1, COL6A2, COPS6, COPS8, COPS9, COQ10A, COQ10B, CORO1B, COX7A1, COX7C, COXFA4L2, CRIP2, CSDC2, CSF1, CSMD1, CSRP1, CST3, CSTB, CSTF2T, CTSC, CTSL, CTSV, CUTA, CWC25,
CXCL1, CXCL12, CXCL2, CXCL3, CYB561A3, CYB5R1, CYC1, CYGB, DAD1, DAP, DAZAP2, DBI, DCC, DDAH2, DDIT3, DDOST, DDX20, DDX39A, DEGS1, DEPTOR, DGKG, DHPS, DHRS7, DLK1, DNAAF2,
DNAJB11, DNAJB2, DNMT1, DNPEP, DNPH1, DOCK2, DPAGT1, DPF3, DPM2, DPM3, DPP10, DPP7, DRAP1, DRC2, DUSP1, DXO, ECM1, EDF1, EDNRB, EEF1A1, EEF1A1P5, EEF1B2, EEF2, EFCAB3, EFNA1,
EHD1, EHD2, EID1, EIF1, EIF1AX, EIF1AY, EIF4A1, EIF5A, EIF5AL1, ELANE, ELOB, ELOVL1, EMC6, EMC7, EMD, EMILIN1, EML3, EMP3, ENG, ENO1, EPHB1, EPHB6, EPHX1, EPS8L2, ERH,
ERP29, ESRRA, ESRRB, ETS1, EVA1A, F2RL1, FABP4, FABP5, FABP5P3, FADS1, FADS2, FADS3, FAIM2, FAM107A, FAM184A, FAM227B, FAM50A, FASN, FAU, FBLIM1, FBLN1, FBLN2, FBXL15, FBXL18, FBXO44,
FBXW5, FGF10, FGF7, FGFR4, FHL3, FHOD1, FKBP2, FLNB, FLNC, FLOT1, FLT3, FMNL1, FRMD3, FTH1, FTL, FTSJ3, FUCA2, FUOM, FXYD5, FYRD1, G0S2, G6PD, GADD45B, GADD45G, GADD45GIP1,
GAPDH, GAS1, GAS6, GBE1, GBP1, GBP2, GBP3, GCNT2, GFER, GGT5, GLIS2, GLOD4, GMPPB, GNAO1, GON7, GPATCH4, GPC5, GPRC5A, GPS2, GPX3, GPX4, GPX8, GRAMD1B, GRID1, GRID2,
GRIK1, GRIN3A, GRINA, GRM7, GSE1, GSR, GSS, GSTK1, GSTM4, GSTP1, GTF2F1, GTF2IRD1, GYPC, H1-0, H1-2, H2AC4, H2AC8, H2AJ, H2AZ1, H3-3A, H3-5, HACL2, HDAC1, HES1, HEXIM1,
HIC1, HINT2, HMBS, HMG20B, HNRNPA0, HNRNPA1, HNRNPA1L2, HNRNPA1L3, HNRNPAB, HNRNPH2, HOOK2, HSD17B10, HSP90AB1, HSP90AB3P, HSPA13, HSPA1A, HSPA1B, HSPB1, HSPB3, HSPB6, HSPB7, HTATIP2, HYAL2, ICAM1, ID1,
ID2, ID3, IDH3B, IER2, IER3, IER5L, IFIT3, IFITM2, IFITM3, IFRD2, IGDCC4, IGFBP4, IL18R1, IL34, ILF2, IMP3, IMP4, INO80D, INSRR, INSYN2B, IRAK2, IRF1, IRF2BPL, IRX3, ISG15,
ISG20, ISG20L2, ISOC1, ISYNA1, ITGA7, ITPRID1, JAGN1, JMJD6, JPT1, JTB, JUNB, JUP, KANK2, KANK3, KAZN, KBTBD4, KCND3, KCNE4, KCNH1, KCNMB1, KCNMB3, KCNQ1, KDELR3, KIAA0930, KIFC3,
KLF10, KLHL25, KLHL31, KLHL5, KNG1, KPNA2, KRT10, LAMA4, LAMC2, LAMTOR1, LAMTOR4, LAMTOR5, LAPTM4A, LARP6, LDHA, LDLR, LGALS1, LGALS2, LHFPL4, LMAN2, LMF2, LMNA, LRCH4, LRGUK, LRP1,
LRP4, LRRC23, LRRC59, LRRC8B, LRRTM3, LSAMP, LSM10, LSM2, LSM4, LSP1, LTBR, LY6E, LYSMD2, LYSMD3, MAD2L1BP, MAGED2, MANF, MAOA, MAP1LC3A, MAP3K19, MAP7D1, MAPK3, MAPK4, MAPK7, MARCHF3,
MARCKSL1, MAT2A, MCFD2, MCRIP2, MCRS1, MEDAG, MELTF, MFAP2, MGAT2, MGP, MGST1, MICOS10-NBL1, MID1IP1, MIDN, MIEN1, MKRN3, MLF2, MLST8, MLX, MMP14, MMP2, MOB3A, MOB4, MPDU1, MPG,
MPP7, MRGPRF, MROH2B, MRPL14, MRPL27, MRPL28, MRPS10, MRPS12, MRPS21, MRPS26, MRPS34, MRTO4, MS4A13, MSC, MSMO1, MT-ATP6, MT-CO1, MT-CO2, MT-CO3, MT-CYB, MT-ND1, MT-ND2, MT-ND3, MT-ND4, MT-ND5,
MT-ND6, MT1X, MT2A, MTCH1, MTHFD1L, MTSS2, MTX1, MUS81, MVP, MYBPC3, MYDGF, MYH13, MYH14, MYH4, MYH6, MYL6, MYL9, MYOCD, MYRFL, NAB2, NABP1, NACA, NAMPT, NAPRT, NARS1,
NAT9, NBL1, NCKAP5L, NDRG2, NDRG4, NDUFA1, NDUFA2, NDUFAF3, NDUFAF8, NDUFB1, NDUFS3, NDUFS5, NDUFS6, NDUFS7, NDUFS8, NEBL, NECAB3, NECTIN2, NELFE, NEU1, NEURL1B, NFATC4, NFKB2, NFYB, NGF,
NGFR, NHERF2, NID2, NINJ1, NKAPL, NLRC4, NMNAT2, NMRK2, NOCT, NOMO1, NOMO2, NOMO3, NOP10, NOTCH1, NOTCH3, NOVA1, NPC2, NPPC, NQO1, NR4A1, NR4A3, NRBF2, NRP1, NRXN1, NTRK2,
NUAK1, NUPR1, NXT1, OAF, OAZ2, OCEL1, ODAD3, OLFM2, OLFML3, OOEP, OPA3, ORMDL2, OSMR, OSR2, OST4, OSTC, OSTM1, OTUB1, P4HB, PALMD, PAM16, PAMR1, PANX1, PAPPA2, PAXX,
PBDC1, PCBP1, PCDH7, PCOLCE, PDE10A, PDE1C, PDGFRB, PDHB, PEA15, PECAM1, PEX16, PFDN2, PFDN5, PFDN6, PFN1, PGD, PGF, PGRMC1, PHB2, PHETA2, PHF5A, PHGDH, PHKG2, PIAS4, PIGH,
PIGT, PIK3C2B, PIM1, PIP4K2C, PIP4P1, PIP5K1B, PIR, PKDCC, PKM, PKP2, PLA2G2A, PLAC9, PLAG1, PLAU, PLAUR, PLCD3, PLCXD3, PLEKHA4, PLEKHG3, PLEKHG6, PLEKHJ1, PLET1, PLIN2, PLIN3, PLIN5,
PLK3, PLN, PLP2, PLPBP, PLPP1, PLPPR2, PLTP, PLXND1, PMVK, PNRC1, PNRC2, POFUT4, POLA2, POLD2, POLE3, POLR2G, POLR2J, POLR2J2, POLR2J3, POLR2K, POLR2L, POLR2M, POR, POU2F3, POU5F1,
POU5F1B, PPARG, PPARGC1B, PPFIA3, PPIB, PPL, PPP1CA, PPP1R18, PPP1R3C, PPP4C, PRB1, PRB2, PRB3, PRB4, PRDX1, PRDX4, PREB, PRELID1, PRH1, PRH2, PRICKLE1, PRR13, PRXL2C, PSAP, PSMA4,
PSMA7, PSMB3, PSMB4, PSMB5, PSMB6, PSMC3, PSMC4, PSMC5, PSMD2, PSME1, PSME2, PTGES2, PTGFR, PTGIR, PTGIS, PTH1R, PTMA, PTMS, PTP4A3, PTPRD, PTPRO, PTPRS, PYURF, R3HDM4, RAB11B,
RAB13, RAB26, RAB29, RAB34, RAB3IL1, RAB5IF, RABAC1, RABGGTB, RACK1, RAMP1, RAN, RANGRF, RARA, RARRES1, RARRES2, RASD1, RASSF9, RBP1, RCC1, RCN1, RELB, RERG, RET, RFK, RGMA,
RGR, RGS7, RHBDD2, RHBDD3, RHOC, RHOT2, RIC3, RIPOR2, RIPOR3, RNF122, RNF181, RNF187, RNF212B, RNF24, RNF5, ROMO1, RPL10A, RPL11, RPL12, RPL13, RPL13A, RPL14, RPL15, RPL18, RPL19,
RPL21, RPL22L1, RPL23, RPL23A, RPL27, RPL27A, RPL28, RPL29, RPL3, RPL31, RPL32, RPL34, RPL35A, RPL36, RPL36A, RPL36AL, RPL37A, RPL37AP8, RPL38, RPL4, RPL6, RPL7, RPL7A, RPL8, RPLP0,
RPLP0P6, RPLP1, RPLP2, RPP25L, RPS11, RPS12, RPS13, RPS14, RPS15, RPS15A, RPS16, RPS17, RPS18, RPS19, RPS19BP1, RPS2, RPS20, RPS23, RPS24, RPS25, RPS26, RPS26P11, RPS27, RPS27A, RPS28,
RPS29, RPS3, RPS4X, RPS5, RPS6, RPS7, RPS8, RPS9, RPSA, RPSA2, RRAGA, RTL8A, RTL8B, RTL8C, RUVBL1, S100A10, S100A11, S100A16, S100A4, S100A6, S1PR3, SAMSN1, SAT2, SATL1, SCAMP2,
SCAND1, SCARA5, SCN5A, SDC3, SDC4, SDF2, SDF2L1, SDF4, SEC61A1, SEC61B, SELENBP1, SELENOK, SELENOM, SELENOS, SEMA4B, SEMA4C, SEPHS2, SEPTIN9, SERF2, SERHL, SERHL2, SERPINE3, SERPINF1, SERPING1, SERPINH1,
SERTAD3, SET, SETSIP, SH2D2A, SH3BGRL3, SH3BP2, SH3GL2, SH3RF2, SHISA5, SHKBP1, SHMT2, SIGIRR, SIGMAR1, SIRPA, SIRT6, SIVA1, SKP1, SLC14A2, SLC19A3, SLC1A2, SLC22A23, SLC22A3, SLC24A3, SLC25A20, SLC25A5,
SLC26A2, SLC2A14, SLC2A3, SLC2A6, SLC31A1, SLC35A2, SLC35B2, SLC35F2, SLC35F4, SLC38A4, SLC39A7, SLC47A1, SLC47A2, SLC4A3, SLC51A, SLC52A1, SLC52A2, SLC5A9, SLC7A1, SLC7A5, SLC7A6, SLC7A6OS, SLCO2B1, SLCO5A1, SMG6,
SMIM15, SMIM35, SMYD1, SNAI2, SNAPIN, SNRPB2, SNRPD2, SNRPG, SNRPGP15, SNTG1, SNTG2, SNU13, SOCS1, SOCS3, SOX9, SPARCL1, SPDYE4, SPOCK3, SPRTN, SPSB2, SQSTM1, SRA1, SREBF1, SRGN, SRL,
SRM, SRP14, SRPX, SSNA1, SSR2, SSR4, ST3GAL1, ST3GAL4, ST3GAL5, STAT3, STEAP4, STING1, STIP1, STK10, STK40, STT3A, STUM, STX4, SUMO3, SURF4, SYN3, SYNE3, SYT2, SYVN1, TACC2,
TAF6L, TAGLN2, TAX1BP3, TBX2, TBX20, TCEAL1, TCEAL9, TCF24, TCIRG1, TFRC, TGFB1I1, TGM2, THAP7, THBS2, THOC6, TICAM1, TIGAR, TIMCC, TIMM17B, TIMM44, TIMM8B, TIMP1, TIMP3, TINAGL1, TIPE1,
TKT, TLE2, TLL1, TLNRD1, TM4SF1, TMA7, TMA7B, TMED1, TMED2, TMED3, TMED9, TMEM100, TMEM138, TMEM147, TMEM150C, TMEM160, TMEM176A, TMEM176B, TMEM18, TMEM208, TMEM214, TMEM258, TMEM33, TMEM45A, TMEM51,
TMEM60, TMEM70, TMEM9B, TMSB10, TMSB4X, TMUB1, TMX1, TNFAIP2, TNFAIP6, TNFRSF12A, TNFRSF19, TNFRSF1A, TNFRSF1B, TNFSF14, TNIP2, TOB1, TOE1, TOM1, TOMM40, TP53I11, TP53RK, TPBG, TPI1, TPM2, TPM4,
TPMT, TPTE, TPTE2, TRAF7, TRAPPC1, TRIM29, TRIM47, TRIM62, TRIP10, TRMT112, TRMT6, TRPM3, TRPT1, TSPAN11, TSPAN18, TUBA1B, TUBB, TUFM, TXNDC17, TXNRD1, TYMP, U2AF2, UBA52, UBL5, UBQLN2,
UBTD1, UBXN1, UBXN11, UCK1, UFC1, ULK3, UPP1, UQCC3, UQCR10, UQCRB, UQCRFS1, UQCRFS1P1, UQCRQ, URM1, UROD, USP39, USP5, USP50, UTP11, UXT, VASN, VASP, VCP, VEGFD, VMA12,
VPS4A, VSIR, VWA1, VWC2L, WDR1, WDR45, WDR77, XBP1, YARS1, YIF1A, YKT6, ZC3H12A, ZDHHC9, ZFAND2B, ZFP36, ZFP36L1, ZFPL1, ZFTA, ZNF219, ZNF267, ZNF385A, ZNF593, ZNF622, ZNF668, ZNF703,
ZNF836, ZNF841, ZYX
